Gene list: TG(18:2(9Z,12Z)/20:5(5Z,8Z,11Z,14Z,17Z)/20:5(5Z,8Z,11Z,14Z,17Z))
Species: Homo sapiens
Database: Harmonizome dataset HMDB Metabolites of Enzymes
Link: http://www.hmdb.ca/metabolites/HMDB52797
Set type: metabolite
Association: protein-metabolite associations by manual literature curation
Measurement: association by literature curation

Genes (34):
CEL MGLL SLC27A1 PNLIPRP2 CES1 LIPG APOA5 PNLIP PNLIPRP1 APOB DGAT1 PNPLA4 APOE LIPC PLB1 LIPA MOGAT3 MTTP DGAT2 CPT2 PNPLA3 MOGAT1 APOA4 CD36 MOGAT2
CPT1A CETP LIPF APOC3 LPL CPT1B LIPE P4HB APOA1
